Organism: Macaca mulatta
Source: Gene Ontology annotations
Aspect: biological process
Evidence codes: IEA electronic annotation

Genes annotated directly (1):
- ZFP36 (ZFP36 ring finger protein): involved in, IEA

Further genes annotated to more specific terms (5):
- CNOT4 (CCR4-NOT transcription complex subunit 4)
- DCP1A (decapping mRNA 1A)
- DCP1B (decapping mRNA 1B)
- EDC3 (enhancer of mRNA decapping 3)
- EDC4 (enhancer of mRNA decapping 4)

GO term: nuclear-transcribed mRNA catabolic process, deadenylation-independent decay
A pathway of degradation of nuclear-transcribed mRNAs that proceeds through a series of steps that is independent of deadenylation, but requires decapping followed by transcript decay, and that can regulate mRNA stability.
Identifier: GO:0031086
Synonyms: deadenylation-independent mRNA decay; deadenylylation-independent mRNA decay; mRNA breakdown, deadenylation-independent decay; mRNA catabolic process, deadenylation-independent; mRNA catabolic process, deadenylylation-independent; mRNA catabolism, deadenylation-independent
Parent terms: is a nuclear-transcribed mRNA catabolic process
Child terms with annotated genes: deadenylation-independent decapping of nuclear-transcribed mRNA (5)
